Hypercholesterolemia, Autosomal Dominant, 3
Homo sapiens, Rat Genome Database disease ontology annotations

Identifier: DOID:9005308
Synonyms: familial hypercholesterolemia 3; FH3; FHCL3; HCHOLA3; PCSK9-RELATED CONDITION; PCSK9-RELATED DISORDER
Parent terms: is a familial hypercholesterolemia
Evidence codes: EXP inferred from experiment; IAGP association of genotype and phenotype

Genes annotated directly (2):
- APOB (apolipoprotein B): IAGP from ClinVar PMID:25741868
- PCSK9 (proprotein convertase subtilisin/kexin type 9): EXP from CTD; IAGP from ClinVar; IAGP from OMIM; 29 more
